# Severe Fever with Thrombocytopenia Syndrome

Organism: Homo sapiens
Source: DisGeNET, all sources
Class: Disease or Syndrome

Score below 0.1, mostly text-mined (55):
- IFNA1 (interferon alpha 1)
- IFNA13 (interferon alpha 13)
- IFNB1 (interferon beta 1)
- STAT2 (signal transducer and activator of transcription 2)
- TBK1 (TANK binding kinase 1)
- STAT1 (signal transducer and activator of transcription 1)
- CRP (C-reactive protein)
- IFNAR2 (interferon alpha and beta receptor subunit 2)
- IL10 (interleukin 10)
- CXCL10 (C-X-C motif chemokine ligand 10)
- IRF3 (interferon regulatory factor 3)
- LSAMP (limbic system associated membrane protein)
- SOAT1 (sterol O-acyltransferase 1)
- TNF (tumor necrosis factor)
- LAMP3 (lysosome associated membrane protein 3)
- FAS (Fas cell surface death receptor)
- CD19 (CD19 molecule)
- CPA1 (carboxypeptidase A1)
- GZMB (granzyme B)
- HLA-A (major histocompatibility complex, class I, A)
- HLA-DRB1 (major histocompatibility complex, class II, DR beta 1)
- IFNAR1 (interferon alpha and beta receptor subunit 1)
- IFNG (interferon gamma)
- IL2RA (interleukin 2 receptor subunit alpha)
- IL6 (interleukin 6)
- IRF7 (interferon regulatory factor 7)
- ISG20 (interferon stimulated exonuclease gene 20)
- LAMP1 (lysosome associated membrane protein 1)
- MYH2 (myosin heavy chain 2)
- PRKN (parkin RBR E3 ubiquitin protein ligase)
- PAX5 (paired box 5)
- PDCD1 (programmed cell death 1)
- RAB5A (RAB5A, member RAS oncogene family)
- PLAAT4 (phospholipase A and acyltransferase 4)
- SAA1 (serum amyloid A1)
- SAA2 (serum amyloid A2)
- CCL2 (C-C motif chemokine ligand 2)
- CCL5 (C-C motif chemokine ligand 5)
- CCL11 (C-C motif chemokine ligand 11)
- SELP (selectin P)
- SNRNP70 (small nuclear ribonucleoprotein U1 subunit 70)
- TLR3 (toll like receptor 3)
- TLR4 (toll like receptor 4)
- UGCG (UDP-glucose ceramide glucosyltransferase)
- TRIM25 (tripartite motif containing 25)
- MBTPS1 (membrane bound transcription factor peptidase, site 1)
- SYNGR2 (synaptogyrin 2)
- IKBKE (inhibitor of nuclear factor kappa B kinase subunit epsilon)
- SLC27A4 (solute carrier family 27 member 4)
- SNX11 (sorting nexin 11)
- ISYNA1 (inositol-3-phosphate synthase 1)
- MUL1 (mitochondrial E3 ubiquitin protein ligase 1)
- RBM45 (RNA binding motif protein 45)
- CBLL2 (Cbl proto-oncogene like 2)
- BTBD8 (BTB domain containing 8)

UMLS: C4284413
